Organism: Gallus gallus
Source: Gene Ontology annotations
Aspect: biological process
Evidence codes: IBA biological aspect of ancestor

Genes annotated directly (2):
- INCENPL (inner centromere protein antigens 135/155kDa-like): involved in, IBA
- INCENP (inner centromere protein): involved in, IBA

GO term: meiotic spindle midzone assembly
The formation of the spindle midzone, the area in the center of the spindle where the spindle microtubules from opposite poles overlap, as a part of the process of meiosis.
Identifier: GO:0051257
Synonyms: meiotic spindle midzone biogenesis; meiotic spindle midzone biosynthesis; meiotic spindle midzone formation; spindle midzone assembly involved in meiosis; spindle midzone biogenesis involved in meiosis; spindle midzone biosynthesis involved in meiosis
Parent terms: is a spindle midzone assembly; is a meiotic cell cycle process; part of meiotic nuclear division
